# protein complex oligomerization

Organism: Aspergillus nidulans FGSC A4
Source: Gene Ontology annotations
Aspect: biological process
Evidence codes: IEA electronic annotation

The process of creating protein oligomers, compounds composed of a small number, usually between three and ten, of component monomers; protein oligomers may be composed of different or identical monomers. Oligomers may be formed by the polymerization of a number of monomers or the depolymerization of a large protein polymer.

Genes annotated directly (1):
- ANIA_01469 (J-type chaperone JAC1): involved in, IEA

Further genes annotated to more specific terms (3):
ANIA_01237, ANIA_07047, ANIA_08874

Identifier: GO:0051259
Synonyms: protein oligomer assembly; protein oligomer formation; protein oligomerization
Parent terms: is a protein-containing complex assembly
Child terms with annotated genes: protein hexamerization (1); protein homooligomerization (2)
